# decreased level of ubiquitinated protein in cell

Organism: Schizosaccharomyces pombe
Source: PomBase single-locus phenotype annotations

A cell phenotype in which the amount of ubiquitinated protein measured the cell is lower than normal when the cell is in the vegetative growth phase of the life cycle. Total protein or a specific protein may be affected.

Genes whose perturbation gives this phenotype (7):
- any1 (arrestin-related substrate adaptor Any1): can1-1 (amino_acid_mutation, Not assayed or wild type, Western blot assay) PMID:35639710
- dma1 (mitotic spindle checkpoint ubiquitin ligase Dma1): dma1-I194A (amino_acid_mutation, Not assayed or wild type, Western blot assay) PMID:34674264
- htb1 (histone H2B Htb1): htb1-K119R (amino_acid_mutation, Not assayed or wild type, Western blot assay) PMID:26518661
- leo1 (RNA polymerase II-associated Paf1 complex protein Leo1): leo1delta (deletion, Western blot assay) PMID:26518661
- pcn1 (DNA polymerase delta processivity factor): pcn1-K164R (amino_acid_mutation, Not assayed or wild type, Western blot assay) PMID:41330900
- rad8 (ATP-dependent chromatin remodeller/ubiquitin-protein ligase E3 Rad8): rad8delta (deletion, Western blot assay) PMID:41330900
- ubp12 (CSN-associated deubiquitinating enzyme Ubp12): ubp12+ (wild_type, Overexpression, Western blot assay) PMID:27151298

Further genes annotated to more specific terms (1):
ubp2

Identifier: FYPO:0005226
Synonyms: decreased level of ubiquitinated protein in cell during vegetative growth; decreased level of ubiquitylated protein in cell; decreased ubiquitinated protein level during vegetative growth; reduced level of ubiquitinated protein in cell
Parent terms: is a decreased protein level during vegetative growth
Child terms with annotated genes: decreased level of ubiquitinated protein in cell during cellular response to methyl methanesulfonate (1)
